SUN2
Homo sapiens, miEAA, miRTarBase mature

microRNAs (34):
hsa-miR-4286, hsa-miR-4768-3p, hsa-miR-4504, hsa-miR-758-3p, hsa-miR-30c-5p, hsa-miR-454-3p, hsa-miR-107, hsa-miR-6840-3p, hsa-miR-7157-5p, hsa-miR-4433a-3p, hsa-miR-27a-3p, hsa-miR-130b-3p, hsa-miR-6808-3p, hsa-miR-548b-3p, hsa-miR-6777-3p, hsa-miR-335-5p, hsa-miR-301b-3p, hsa-miR-7106-3p, hsa-miR-301a-3p, hsa-miR-4310, hsa-miR-4295, hsa-miR-103a-3p, hsa-miR-6872-3p, hsa-miR-4778-3p, hsa-miR-665,
hsa-miR-222-3p, hsa-miR-3944-5p, hsa-miR-130a-3p, hsa-miR-4671-3p, hsa-miR-542-3p, hsa-miR-3660, hsa-miR-5581-3p, hsa-miR-1226-3p, hsa-miR-3666
